Disease: priapism
Species: Mus musculus
Database: Alliance of Genome Resources disease annotations
Description: A peripheral vascular disease characterized by blood trapped in the penis that is unable to drain.
Identifier: DOID:9286
Synonyms: mentulagra; priapisms
Parent terms: is a penile disease; is a peripheral vascular disease
Evidence codes: IEA electronic annotation

Associated genes (3):
- Bcl2 (B cell leukemia/lymphoma 2): marker via orthology, IEA based on Bcl2 (Rno)
- F13a1 (coagulation factor XIII, A1 subunit): implicated via orthology, IEA based on F13A1 (Hsa)
- Mdm2 (MDM2 proto-oncogene): marker via orthology, IEA based on Mdm2 (Rno)
